Noonan syndrome 9
Mus musculus, Alliance of Genome Resources disease annotations

A Noonan syndrome that has material basis in heterozygous mutation in the SOS2 gene on chromosome 14q21.

Identifier: DOID:0060587
Synonyms: NS9; SOS2-RELATED CONDITION
Parent terms: is a autosomal dominant disease; is a Noonan syndrome
Evidence codes: IEA electronic annotation

Associated genes (1):
- Sos2 (SOS Ras/Rho guanine nucleotide exchange factor 2): implicated via orthology, IEA based on SOS2 (Hsa)
